# negative regulation of calcium ion transport into cytosol

Organism: Homo sapiens
Source: Harmonizome dataset GO Biological Process Annotations
Set type: biological process
Association: gene-biological process associations from curated gene annotations
Measurement: association by literature curation

Any process that decreases the rate of the directed movement of calcium ions into the cytosol of a cell. The cytosol is that part of the cytoplasm that does not contain membranous or particulate subcellular components. (Gene Ontology, GO_0010523)

Genes (7):
- BCL2 (BCL2 apoptosis regulator)
- EPO (erythropoietin)
- FCRL5 (Fc receptor like 5)
- FKBP1A (FKBP prolyl isomerase 1A)
- FKBP1B (FKBP prolyl isomerase 1B)
- NOS1 (nitric oxide synthase 1)
- TGFB1 (transforming growth factor beta 1)

Link: http://amigo.geneontology.org/amigo/term/GO:0010523
